# decreased size of the optic vesicle

Organism: Xenopus laevis
Source: Xenbase phenotype annotations

An abnormal reduction in the size of the optic vesicle.

Genes whose perturbation gives this phenotype (2):
- rmnd5a.L (required for meiotic nuclear division 5 homolog A L homeolog): morpholino injection PMID:35543155
- rmnd5a.S (required for meiotic nuclear division 5 homolog A S homeolog): morpholino injection PMID:35543155

Identifier: XPO:0128432
Synonyms: abnormally small optic vesicle
